Organism: Caenorhabditis elegans
Source: Gene Ontology annotations
Aspect: biological process
Evidence codes: IEA electronic annotation; IMP mutant phenotype

Genes annotated directly (3):
- cwn-1 (Protein Wnt-1): involved in, IEA
- let-413 (PDZ domain-containing protein;Protein Scribble homolog let-413): involved in, IMP (occurs in seam cell) PMID:34673778
- lin-44 (Abnormal cell lineage protein 44): involved in, IEA

Further genes annotated to more specific terms (53):
nid-1, faah-1, Y47G6A.5, emb-9, ets-4, unc-31, mek-1, plx-2, cebp-1, sqv-3, lin-18, ima-3, osm-3, dlk-1, unc-104, dma-1, mnm-2, grdn-1, ddr-2, rab-3, unc-64, egl-20, F26F2.7, mom-5, unc-116,
pxn-1, mig-1, pat-3, phip-1, kpc-1, egl-8, mlk-1, zag-1, tns-1, cab-1, Y34B4A.4, unc-6, mkk-4, rig-6, unc-5, pmk-3, ida-1, shc-1, aex-3, Y57G11C.1147, svh-2, ddr-1, tpa-1, mnr-1, mak-2,
unc-53, svh-11, dyf-5

GO term: positive regulation of cell projection organization
Any process that activates or increases the frequency, rate or extent of the process involved in the formation, arrangement of constituent parts, or disassembly of cell projections.
Identifier: GO:0031346
Synonyms: positive regulation of cell projection organisation; up regulation of cell projection organization; up-regulation of cell projection organization; upregulation of cell projection organization
Parent terms: is a regulation of cell projection organization; is a positive regulation of cellular component organization
Regulates: positively regulates cell projection organization
Child terms with annotated genes: positive regulation of neuron projection development (42); positive regulation of axonogenesis (14); positive regulation of dendrite morphogenesis (6); positive regulation of plasma membrane bounded cell projection assembly (7); positive regulation of lamellipodium organization (1)
